Organism: Saccharomyces cerevisiae S288C
Source: Alliance of Genome Resources disease annotations
Evidence codes: IEA electronic annotation

Associated genes (4):
- HOG1 (mitogen-activated protein kinase HOG1): implicated via orthology, IEA based on MAPK8 (Hsa)
- MET12 (methylenetetrahydrofolate reductase (NAD(P)H) MET12): implicated via orthology, IEA based on MTHFR (Hsa)
- MET13 (methylenetetrahydrofolate reductase (NAD(P)H) MET13): implicated via orthology, IEA based on MTHFR (Hsa)
- SWT21 (Swt21p): marker via orthology, IEA based on WRAP53 (Hsa)

Disease: rectal benign neoplasm
An intestinal benign neoplasm located in the rectum.
Identifier: DOID:1984
Synonyms: neoplasm of rectum; rectal neoplasm; rectal neoplasms; rectal tumor; rectal tumors; rectum neoplasm
Parent terms: is a intestinal benign neoplasm; is a Colorectal Neoplasms
